Gene list: DCP2
Species: Homo sapiens
Database: Enrichr library BioPlex 2017
Set type: proteins that physically interact with the named protein or belong to its complex
Resource: http://bioplex.hms.harvard.edu/

Genes (17):
- DCP1A (decapping mRNA 1A)
- F9 (coagulation factor IX)
- NIPSNAP2 (nipsnap homolog 2)
- EEF1A2 (eukaryotic translation elongation factor 1 alpha 2)
- SQSTM1 (sequestosome 1)
- EDC4 (enhancer of mRNA decapping 4)
- GGT7 (gamma-glutamyltransferase 7)
- EDC3 (enhancer of mRNA decapping 3)
- GAPDHS (glyceraldehyde-3-phosphate dehydrogenase, spermatogenic)
- CHRM3 (cholinergic receptor muscarinic 3)
- DCP1B (decapping mRNA 1B)
- SPACA1 (sperm acrosome associated 1)
- LRRC32 (leucine rich repeat containing 32)
- PDCD1 (programmed cell death 1)
- PCBP3 (poly(rC) binding protein 3)
- NXPH3 (neurexophilin 3)
- COLEC10 (collectin subfamily member 10)
